Transcription factor: NFATC3 (nuclear factor of activated T cells 3)
Species: Homo sapiens
Database: ChEA3 tissue library, lung
Content: genes co-expressed with the factor in samples of this tissue

Co-expressed genes (300):
DCP1A ANTXRLP1 TRGV1 SPAAR KIAA0040 PPP1R2 PRR13P1 PZP2P RP11-834C11.7 RP11-23J9.7 RP11-343C2.9 EEF1DP7 AC007283.4 RP11-613H2.1 RP11-605P22.1 RP11-403I13.4 RP11-113C12.4 TSSK2 NIPA2P1 VPS11 MRPL35P3 AC093063.2 RP11-15B24.3 RP11-231C14.6 FAM238A
OR5BK1P TAS2R12P PLGLA RPL23AP34 RP11-1305N21.3 HCG22 AGAP13P OR10AB1P RP13-228J13.10 RP11-481L19.3 OR5E1P RP11-481L19.2 MED28P8 CYP4A26P YTHDF3 CH17-385C13.2 GRIFIN COX7BP2 RP11-477J21.2 RP11-403I13.9 RP1-172H20.4 RP5-937E21.8 SIGLEC22P RP11-586K12.13 OR8T1P
AC131097.4 RP11-741G21.1 CLDN34 RP11-402G3.5 OR5BT1P OR52H2P OR6U2P RP11-353N4.5 GS1-124K5.8 CTD-2285G11.1 PDZK1P1 PFN1P4 LGALS9DP RP11-848G14.2 DEFB109B AC073464.7 RP11-166N6.3 REG3G RP11-213G2.1 BMS1P3 PTP4A1P6 OR2A1 RP11-727A23.8 GPR79P CTC-312O10.2
RP11-84A14.6 RP11-131M6.1 RP13-210D15.4 AC007272.3 BCRP1 RP11-644F5.15 RP11-303G3.6 IFITM4P FXYD6-FXYD2 ACSM5P1 ABCB1 RP3-511B24.5 XX-FW81066F1.2 OR2A42 VENTXP6 RP11-100G15.12 RP11-74M13.5 AC055876.1 CTC-250P20.2 RP13-644M16.4 RP11-672F9.1 AC004381.8 MRPS6P2 FAM74A3 LINC02881
BMS1P21 IMPA1P1 RP11-508N22.9 ENPP7P5 CCDC196 AC005779.2 RP11-505K9.4 NUP210P3 OR7E101P SPINK7 HAPSTR1 CTD-2649C14.1 BMS1P7 RP11-274B21.13 CCND2P1 RSU1P3 OR52V1P FAM25BP RP11-184J23.2 NT5C1B TRIM26BP PGBD4P3 RP11-645C24.4 CTC-527H23.1 OR6E1P
CSPG4P5 ANKRD18CP CLEC19A RP11-106M3.2 AC073135.8 CICP6 OOSP1 SPATA20P1 RP13-210D15.9 KRT18P60 CASP1P2 RHOXF1P1 GPAA1P1 PTMAP4 WASHC2FP AC018735.1 RP11-403P17.5 RP11-506K19.1 FAM25A GOLGA8M ENPP7P7 LY6L RP11-69H7.2 RP11-368M16.7 AC005041.11
ETDB BP-2171C21.2 CYP2G1P AC009120.3 PPP1R2P4 RP11-690I21.3 DPPA2P4 KRTAP5-2 PDE4DIPP4 IGHE ACKR5 MYH7 CELF6 RP11-382B18.5 RP11-346J10.2 RP11-346M5.1 RP11-141C7.2 NCAPGP2 RP11-206L10.8 OR5BA1P AL365273.1 C14orf180 RP11-885B4.2 AQP2 PARGP1
RP11-752G15.4 RP11-330M2.4 RP11-402G3.3 RP11-686G8.1 GKN3P CTD-2207L17.1 RP11-1281K21.2 AC007875.2 HMGN2P28 RP11-322N21.2 RP11-157L3.6 RP11-343C2.7 CCL27 AL450992.6 OR6C68 IRF5P1 BMS1P4 ZNF512 RP11-123K3.4 ANKRD62P1 RP5-1173I20.1 CR848007.2 LAP3 TDH GPR146
PLGLB2 MBL3P RP11-192N10.2 TSSK1B RNF186 RP4-665N4.4 DPYS OR56B4 ZDHHC4P1 UGT2B10 TUBA3E CASP8AP2 PFN1P8 ENPP7P4 ANTXRL RP11-702H23.2 RPL23AP51 AC090774.2 BPIFB9P AC010642.2 PFN1P3 RP11-986G18.3 RP11-369J21.13 RP11-440I14.4 RPL13AP6
SVIL2P AC092798.2 AC114737.3 PPP1R2P6 SMIM10L2B RP11-574E24.3 RPSAP41 AC018804.6 RP11-576N17.3 CLCP1 ESRRAP2 AP005242.1 RP11-1280N14.3 FDPSP3 DEFB109A ENDOU RP11-23J9.6 CCDC200 SIGLEC10 KRT8P47 RPL23AP1 RP11-182J1.14 RP11-340E6.1 ZP3RP BTNL10P
UGT2B17 RP11-323I15.3 FAM151A ENPP7P1 HMGN2P38 PCBP2P1 RP11-266K4.1 ANKRD20A17P FOXS1 RP11-697N18.3 CTD-2313N18.7 ULK4P2 DPPA3P2 RP11-342A23.1 PDXDC2P SNRK KNG1 PFN1P6 UMOD LINC00674 PRSS51 RP1-37E16.12 ZNF705A OR2A4 C5orf67
XXBAC-BPG181B23.6 UBE2Q2P11 SLC38A3 SUGT1 TNNI3K DPPA2P3 CYP4F25P CYP4F60P RP3-465N24.5 TMED6 CSPG4P13 AC213203.1 NUTF2P3 BPIFA4P RP11-360D2.1 DEFB109D ENPP7P14 PGAM2 HMGN2P35 RAB44 OR4B2P RPS3AP34 MYOT RNASE2 ZFP92
